Gene list: PMC9730246-Table 7.xlsx-LD Val up-Upstream Regulator
Species: Homo sapiens
Database: Enrichr library Rummagene signatures
Study: PMC9730246
Set type: gene sets mined from supplementary tables of open-access papers
Resource: https://rummagene.com/

Labelled up (1006):
CYBA ENG RANBP10 PCBP2 TGFB1 JAG1 MAPK10 CDKL2 TIRAP GNAQ ATP8A2 NTHL1 STAT3 LPIN1 ADIPOQ PRKG1 TOP1 TLR4 IL5 ELL2 CTSE TWIST2 NR3C1 MSTN PRMT5
FOS CSF2RA FANCD2 EIF4EBP2 TLR3 DRD1 CACNA1C XCL2 GPHB5 PRKCB MYOC CASQ1 SECISBP2 RUNX1 FGFR1 SP100 PRRX1 PIK3R1 TSC2 COMP CHRNA1 HBB DACH1 IL2RB COL9A1
TFAP2A HMOX1 CD44 RELA TSPO ACTG1 ACAT2 ATF4 BRD4 SNTB1 P2RY1 GRM5 SOX1 NR1I2 BMPR2 JUNB RASSF1 ACTN4 TUBB3 GIP NR1H4 CD47 TNFRSF1B CSF1 TRAF3
LTBP4 PON1 IL1A BDKRB2 LMAN1 THBS1 FGB CXCR3 GNA13 CD5 DRD2 CD247 TCF7 GAST RASA1 OLR1 CD14 ALDH1A2 THPO PPY MAP2K3 CERS3 IFNG MAPKAPK2 GNA15
PIM1 PPP1CA ABLIM3 G6PC1 IRF1 FOXM1 MBNL3 DKK1 FBXO32 PSMB11 LMO2 FOXC2 ILK IL1B S1PR3 APP BCAP31 METTL8 FKRP PRF1 BMP7 KL MDM4 SLC52A2 KLF6
FCGR2A ZBTB10 ZBTB1 IKBKG TFAP2C WFDC1 FAM3B BTNL2 HSP90B2P PTEN CCL3L1 SPP1 TSLP CRY1 KCNK13 SIRT6 EPHX2 RHOA FGF10 TGFBR2 CD36 CSK LDLR YTHDF2 XBP1
KIFAP3 SPRY2 ATG7 ATIC EP300 IGF2R KLHL42 STAT1 ITGA7 IL33 CLDN6 SETDB1 NPVF VTN HOXA9 MAP2K1 IRF3 NCOA2 KLB COL10A1 FABP4 NAB2 SOX4 AQP1 TFAM
HSP90B1 GRAP MAP3K14 OSTM1 IRS1 IL24 KITLG GHRHR IFNA21 STAT4 TRAF5 HPSE NCSTN C5AR1 RYR1 GRN EEF1A1 TP63 HDAC6 SPTLC2 AHR NLRX1 MYOF SOCS7 COL5A1
PDGFRB NCF1B CSGALNACT1 KLF5 ANKS1A DUSP1 RARA VLDLR FABP2 HBD TAS1R3 SNRPB GPX1 CTTNBP2 UCHL1 NOTCH3 MLLT11 BDNF RAC1 ABCB4 RIPK2 IL3 CCK NPC2 GATA3
IFNA10 GAD1 TMPRSS4 NPS PDX1 PACS2 EHHADH TWIST1 SELENOH RCAN1 LGALS3 STXBP4 DMD TSSK3 UQCRFS1P1 IFNA16 MAPK14 ABCA1 AP2M1 RB1 PPP1R1B CYP8B1 POR PTGS2 ELOVL3
ACOD1 MYD88 PYHIN1 SDHB LOXL2 APEX1 LIF CENPU IGF1R SLC51A PAK2 CGA HSPG2 CD3E EGF PNPLA2 NKX3-1 STARD5 PTGER4 CLPP NR4A1 CD86 KHDRBS1 TMED10 PLAU
PRG2 FLT3LG GBP2 APH1A KRAS FGF2 METTL14 USE1 POU5F1 ATG5 RPS6KA4 RBCK1 TH PLCD1 FCGR1BP TSC1 SSRP1 TEAD1 IFNAR1 IRF8 TNF TFRC CYRIB ZFP36 INS
SP3 GRB10 TLN2 ESR2 TGFB2 NFKBIA BCL6 BNIP3 FAS SLC39A13 KLHL13 AVP IKZF3 ERG VEGFA FERMT2 RPL22 SREBF1 HOXA4 CREB3L2 MAP1LC3B HTT FGF21 ITK RLN1
IL17A SMAD5 SF1 ATP6V0C CX3CL1 GRAPL STK38L SLC2A12 CLPX BID IFNA14 ARV1 MRTFA CYB561A3 SERPINA1 SREBF2 SGPP2 STARD3 GTF2I GPI TFEB VCP IL27 HOXA3 HNF4A
CCL3 GBP3 MMP9 RICTOR EFHD2 CHI3L1 EHD1 AXIN1 IGFBP7 BCL3 MRTFB ABLIM1 FGF7 FBXO25 REXO4 ANGPT2 ITCH CDKN1A MET CST5 TP53 CYB5R4 SLC27A2 CSF2RB APOA2
TGFBR1 PRDM1 TMEM123 NFE2L2 GPR4 PDE5A ITGAV OGA IRF7 C1QA PLPP3 CTNNB1 IL12A NLRP12 LIPE HNRNPD TLR9 DLAT ASH1L PRNP LIMS1 CDK5R1 PTPN6 BMP2 DBT
ABL2 LAMP2 ZBTB33 ADIPOR1 PTHLH ETV5 TERT LTA SEMA7A HLX MMP3 BTK GBP1 MITF ADAMTS12 HDAC3 STEAP2 ADCYAP1R1 ARHGAP31 CDC42 TIMP1 NFKB1 HOOK3 DDIT3 PTH
LDB1 MED13 AKAP10 NEIL2 MYOCD ECD UBA1 GMNN PTPN3 WNT3A SBNO2 COP1 RGS2 FLNA CNGB3 FAM13A S100A10 OSBPL8 BMX HDAC1 VCAN NOTCH1 XDH PPARG NCK1
WT1 RTKN MAP3K3 C5 TEAD3 F2R SCNN1A IFNB1 ABL1 GFAP EDN1 IFNA17 MPZ REN FOXP3 GPHA2 IGF2BP3 KLF3 MYADM ZAP70 SLC4A1 CD40LG CD2 CREB3L4 STEAP1
MAP4K4 DEPDC1 SEC16B NMU RGS10 COL4A3 STIM2 VDR ERBB2 IRF2 FTH1 XPA EPO PLA2R1 F2 EGFR PPARA IPMK CISH CREB1 PRKN CCR8 NPY EBF2 SP110
PLCG1 CCL7 HMGXB4 GAS6 NR0B2 SOS1 CLDN3 NOSTRIN KIDINS220 MAPK3 NAMPT EPAS1 DSCAM IL1RN ITGA3 VPS18 ESR1 KLF2 PRKAG3 LCK IL1R1 STXBP3 ATP5IF1 UQCRFS1 CXCL12
CITED2 PIBF1 STARD4 MED7 CCL18 EPGN IFNL2 KIT UTS2R PLP2 AIM2 TGFB1I1 ZNF467 BCL2 PBX2 FGFR2 FADD ZNF366 MKNK1 KMT2D SOX3 SPZ1 ROCK2 SOST PLIN5
PTPN11 IL10RA TRADD ARHGEF17 HFE IFNA8 SCARB1 AKT1 UBD CTSG KLF4 VHL RPTOR MAPK8IP2 CD28 VIPR1 LMNA CAPN3 OSM TLE1 PTP4A1 CRLF1 POU4F3 SMARCA4 NRAS
PSMB10 PMP22 TGFB3 NCEH1 APOA1 CDK5 ITGB1 GADD45G TCL1A HOXA10 REL LPL KDM1A LAMA1 RGS18 SCN7A LAMC1 KRIT1 NANOGP1 THBS4 STEAP3 ROCK1 MAP1LC3B2 CALCA NR1D1
YWHAG IVNS1ABP RUNX2 FOSB SLC10A2 LIPA TXN CSF2 CYRIA PPP3CA CIDEB HGF CNR1 LEPR LY96 MCAT CREBBP CXCR4 CCN1 QRFP EHMT1 TEAD4 SFTPA1 NTRK1 CDKN2A
IFNA6 STAT5A SFRP1 SALL4 MEF2D NR2F1 ZEB1 IL10RB SPI1 PRCP CTLA4 CD1D IKZF1 SIPA1 IKBKB FOXO4 SRC ADCY1 RGS20 MDK WWTR1 SLC1A2 KCNIP3 GHSR RXRB
BMP6 CSF1R NFIX PIM3 NFATC2 CNTF IL13 KLKB1 TNFAIP3 SLC2A1 RAB27A PMM2 NEUROG1 GLI3 IFNA4 RAMP3 STEAP1B TNFRSF17 HRAS RHO TMBIM6 STX12 PSMB8 MAPT TXNIP
SOCS3 AP2S1 MNDA ACVRL1 MAP2K4 PTK2B ADM ARHGEF28 SOX2 LIPG NPM1 TRIB2 IDO2 ERN2 SOCS1 ADAMTS13 ARHGEF11 FOXO1 PPP1R15A FGFR4 PTN SMYD1 BRAF ACVR2A CSF3
LSP1 UQCC3 TRPM3 IFNA7 CYP19A1 AREG USF1 BIRC2 AGT FOXA2 BIRC3 PLG PTPA DST AIMP1 KCNE3 IGF1 KDR PTPRJ LAT TFAP4 NPC1 PML STAT6 CSF3R
MTOR NPFF SIRT3 POU2F2 XCL1 FLT1 SUMO3 SMARCA2 ATP6V1B1 VAV1 PRKCE C3AR1 IL21 GLP1R CARM1 PRKAA2 ILF3 CLEC4E ATF6 AP3B1 CYTH3 MYCN CD40 SPHK1 TYROBP
PGR KLK1 NUP107 ATG16L1 IRAK1 CAMKK1 IL12B ARID5A MAPK1 RBM5 ANPEP IFNL1 TTC7A ICAM1 SATB1 SEL1L TICAM1 IRF6 DGAT1 GFI1 GJA1 ECSIT AKNA PREB PF4V1
GNA12 NCOA6 TREM2 COL2A1 TRAP1 DNAH8 FN1 PAX3 PDPN CASR MMP1 ZNF106 BHLHE40 IL27RA TG RLN2 RXRA FOSL1 GLUL F2RL3 GABRG2 EDNRA THRA SYK PLCG2
SUPT16H DKK3 SGMS2 DDX17 TTC39B SIRT1 ZFPM1 FASLG OMG CCL2 PRMT1 NCOA3 CACNA1A CD38 TGM2 IAPP NANOG CCL5 MTTP PSEN1 NR1I3 HVCN1 ACAT1 DYSF PRKCA
IRF4 APOE IL2 SRP54 MS4A1 TCF4 IFNA2 IFNE ATP2B2 SLPI IL10 NOX4 MAFF ESRRA ECI1 DEF6 PPP2R5E GPAT4 MAFG IL15 PPARD EEF1A1P5 CNGA2 TERF2 ZYX
SLC10A1 NCF1 JAK1 NANOGP8 PLN JUN INSR PTGER1 SP1 IGFBP5 MPC1 YWHAZ IFNA13 TLR2 EGR1 SLC22A5 SEPHS1 LRP1B POU5F1B CCR2 LGALS1 SLC52A1 ATF2 GRB14 ISG15
FOXA1 NUS1 MANF PTPRH CPT1B NCOR2 GPER1 RHEB PRDX6 ITGB3 PROC C9 MMP11 IFNL3 FEV CD274 PTGIS ME1 IL11RA MUC1 TNFSF13B IL20RA NUMBL IDO1 FYB1
PNPLA8 GNMT RPS6KA1 NLRP3 IL4 IFNA1 MOG AMBRA1 SORL1 CCL3L3 ATP6AP2 HIF1A LEP TNFSF11 ACOX1 TAT BAX STK11 PELP1 ABLIM2 INSIG1 DBX1 CMTM7 SFTPC PLAGL2
OSMR FBXW8 DOCK2 NGF CHUK TCF7L2 SHARPIN GATA6 ACSL1 KDM5A RET TENM1 NFIL3 MED21 TP73 CDK9 PRL GNA14 METTL3 TLR7 CERS4 TRAF2 PF4 KCNK2 FCGR1A
NMB NRIP1 FGF1 SGF29 TNFRSF1A SPTBN1 RPS6KB1 NLRP2 FRS2 NCF1C CEBPA OSCAR PRKCQ APBB1 RC3H1 PPARGC1A SP2 USP22 CREB3 IFNA5 SHC1 COL18A1 HPS1 IL11 IL6
SELENOS FGF14 MAP2K7 PCSK9 IL6R VWF CNGA3 TEAD2 CASP8 FOXO3 NOXO1 NLRP7 MYL2 PEMT TAX1BP3 TNFRSF25 BRD2 UBQLN2 M6PR EXOSC10 KLHL9 ERN1 NOD2 RSL1D1 HIC1
EIF2AK3 MLXIP TRIM24 SFTPA2 EBI3 CEBPB
